Organism: Rattus norvegicus
Source: Rat Genome Database disease ontology annotations
Evidence codes: ISO sequence orthology

Genes annotated directly (1):
- Adk (adenosine kinase): ISO PMID:11997462

Disease: Congenital Visceral Steatosis
Identifier: DOID:9003574
Synonyms: congenital fatty liver disease; fatal neonatal hepatic steatosis; fatty metamorphosis of viscera; white liver disease
Parent terms: is a steatotic liver disease
